Gene set: PMC7541823 F1
Species: Homo sapiens
Database: Enrichr library PFOCR Pathways 2023
Study: PMC7541823
Set type: genes read from a pathway figure of a published paper
Resource: https://pfocr.wikipathways.org/

Genes (25):
AIM2, APC, CD14, CD36, CR1, IFI16, IFI203, IFI203-PS, IFI204, IFI205, IFI206, IFI207, IFI208, IFI209, IFI211, IFI213, IFI214, MARCO, MNDAL, NLRP3, NOD2, TLR2, TLR3, TLR8, TLR9
